# AKAP8 (A-kinase anchoring protein 8)

Organism: Homo sapiens
Source: ChEA3 tissue library, prostate
Content: genes co-expressed with the factor in samples of this tissue

Co-expressed genes (300):
FIP1L1, SUGP1, RP11-449H3.3, SAFB2, GPATCH1, ESF1, NOL8, NMT1, KRI1, CHKB-CPT1B, CCDC174, CWF19L2, TCHP, LUC7L3, PLTP, HMGN1P38, RRP1, RP4-583P15.15, WBP4, ARL14EP, C17orf67, ABCF1, AC007192.4, CTD-2192J16.22, P2RY11,
THOC2, PRPF40A, PRPF6, DNAJC17, TYW2, SLTM, RSRC2, FAM110A, EIF5B, SMARCA4, TRMT2A, POP1, CTU1, FUZ, RIOK1, RAD9A, DND1, RPL17-C18orf32, IWS1, GP1BB, EEF1D, XRCC1, RPL12P42, EIF2S2P4, LSG1,
MPHOSPH10, SH2D7, PTGDR2, ZNF428, OSBPL2, RP11-315D16.2, DHRS7B, CHMP4C, CCDC74BP1, IFT54, TMEM223, FAM133DP, GS1-309P15.4, RP11-692M12.5, RP4-785G19.2, COG7, NUCLEOLIN, RPL12P12, RPL5P9, DDX51, AKAP8L, PSMD7, RMND5B, DGAT1, SUPT4H1,
RSPH9, KNOP1, ST13P15, RPL23AP57, ZNF414, WDR45, RPSAP75, RBBP6, RP11-48B14.1, TIMM13, SPDYE7P, RBM17, HMGB1P5, ZNF526, CIMIP2A, NOM1, RP11-542C16.2, SHC1P2, GIGYF2, CTC-260F20.3, NUPR1, ZNFX1, MGC2752, USP42, TCERG1,
TIMM50, EIF2S2P2, C1orf35, RP11-734E19.1, EMILIN3, ZNF257, RPL21P122, DALRD3, MRGBP, ZNF202, SNRNP35, KANK3, RP11-290O12.1, EIF5AL1, RP11-130L8.3, BRICD5, SLC39A4, BRAP, BRD7P2, ANKRD19P, MESD, ZNF791, DPP6, HMGB1P1, CIAO3,
MAMDC4, RP11-10G12.2, AIPL1, MXD3, RP11-983G14.3, CLASRP, AC009950.1, DGCR6, RPS8P10, KB-1027C11.4, DEGS2, TTF1, RP11-356M20.2, DDRGK1, SUN3, RP11-345J4.5, CTC-479C5.12, SRPK2P1, RP11-54D18.4, FOXH1, SLA2, CCDC34, TREX2, GAGE1, RAD52,
POLR1G, METRN, CTC-484M2.1, GINS2, IFT122, ITFG2, SFSWAP, ST13P2, ZNF771, ANKRD22, P2RX6, SLC2A8, PHKG1, IL32, BAZ1A, RPF2, ERCC5, PPP1R27, YBX1P1, NPM1P4, CCDC107, ARID3A, CABP7, YWHAEP1, BRD9,
SPATS2L, ING4, ANAPC7, B3GNT4, DDX46, MT-ND6, LIN7B, RP11-443I9.1, HDDC2, RP11-434D2.9, SDAD1, OR8B6P, RPL13AP6, LL0XNC01-131B10.2, ESS2, PPIG, DNASE2, TRAPPC5, UPF3AP3, DDX10, CD72, TBCAP3, SETD6, NDUFS6, DDX55,
GOLGA6L5P, RP11-64B16.2, IMP4, OTUD5, SYT14, MMP24, SIX3, LARP7, AC008686.1, SMDT1, PHKG2, ZNF600, AC141586.5, LSMEM2, PIPSL, PRMT7, CCDC59, NCR1, COPS6, MBD4, JMJD8, PPP1R14D, RP11-480O10.2, SLC4A1APP1, NAA15,
RPL12P13, PSMD10P2, PPM1N, RP11-90O23.1, BCL7A, RPL23AP38, NSRP1, CSPP1, FIMP1, RP11-36C20.1, MTND4P30, METAP2, QTGAL, CNTD1, RP1-296G17.3, RP11-24B13.2, CTCF, TMEM11, CIB2, SPOUT1, RP11-234N17.1, RXFP1, POLD4, GCC1, MNS1,
ENOX2, DNAJC2, RP11-113I24.1, DNAJC21, GBP1P1, RBM25, JMJD7-PLA2G4B, SMC3, RNASEK-C17orf49, DBIL5P, CWC25, RP11-23E10.4, MYO10, AC091492.2, TTLL2, CRLF2, ARHGAP19-SLIT1, GCNA, YIPF2, SRP72, PRICKLE4, FDX2, TMEM38A, NARF, KRTAP5-4,
ARID4B, COA8, COX19, NR1I3, GAGE12E, ALKBH7, NAP1L6P, RPGRIP1, RP11-3B12.4, TEKT3, SIN3B, ZFPM1, SURF2, RPS26, PDCD7, HMGN1P37, YTHDC1, RP11-1081M5.3, POMT2, MPV17L2, SLC5A2, LRRFIP1P1, SAP30BP, MTND6P4, SPSB3
